Gene list: PMC4268817-13059 2014 551 MOESM3 ESM.xls-Sig Change All 10 tsv-Additional File 3 List Of Genes With Signficant Expression Changes In Any Of The KD Conditions AR
Species: Homo sapiens
Database: Enrichr library Rummagene transcription factors
Study: PMC4268817
Set type: gene sets mined from supplementary tables of open-access papers
Resource: https://rummagene.com/

Genes (94):
ASPH, ATP2B4, BAG3, C1QTNF6, C4A, C4B, C4B_2, CARD10, CASC3, CBX5, CCNB1IP1, CD59, CD83, CDK6, CHERP, CLVS1, COL9A3, DAZAP2, DIO2, DNAJB1, DYNC1H1, EFEMP1, EFNA1, EIF4A3, G3BP2,
GLO1, GXYLT1, H2AJ, H3-3A, H3-5, HSPA1A, HSPA1B, HSPA1L, HSPH1, ISG15, KCNK3, KCTD5, KIF1C, LAMP1, LANCL1, LIFR, LMLN, LPL, MCAM, MEOX1, MORN2, MZT1, NDUFA2, NFE2, NFKBIB,
NGRN, NKD2, NPTX1, NSF, NXT2, OASL, OLR1, ORAI3, PAN2, PDCD4, PDGFA, PDIA6, PDRG1, PEG10, PIP4K2A, PNRC2, PRKAR2A, RAB5C, RHPN1, RNPEP, S100A16, SCG5, SCML2, SELENOW, SLC12A8,
SLC25A30, SLC39A7, SPCS1, SPINK4, SPOPL, STEAP4, SUCO, TAPBP, TIMP2, TMED10, TNFRSF12A, TNS2, TPM3, TRIR, TRMT61A, TSC22D3, TSPAN13, UPF1, YDJC
